Organism: Homo sapiens
Source: miEAA, NPInter mature

microRNAs (5):
hsa-miR-186-3p, hsa-miR-221-3p, hsa-miR-324-3p, hsa-miR-744-3p, hsa-miR-93-3p

microRNA set: PSMD4
